Organism: Homo sapiens
Source: Enrichr library DisGeNET
Set type: genes associated with a disease
Resource: https://www.disgenet.org

Genes (15):
- ATP1A2 (ATPase Na+/K+ transporting subunit alpha 2)
- BFIS1 (benign familial infantile convulsions)
- CHRNA4 (cholinergic receptor nicotinic alpha 4 subunit)
- CSTB (cystatin B)
- DNAH8 (dynein axonemal heavy chain 8)
- IGHE (immunoglobulin heavy constant epsilon)
- KCNA3 (potassium voltage-gated channel subfamily A member 3)
- KCNQ2 (potassium voltage-gated channel subfamily Q member 2)
- KCNQ3 (potassium voltage-gated channel subfamily Q member 3)
- LGI4 (leucine rich repeat LGI family member 4)
- PRRT2 (proline rich transmembrane protein 2)
- SCN1B (sodium voltage-gated channel beta subunit 1)
- SCN2A (sodium voltage-gated channel alpha subunit 2)
- SCN8A (sodium voltage-gated channel alpha subunit 8)
- SLC2A1 (solute carrier family 2 member 1)

Set: Familial benign neonatal epilepsy
